Drugs and their targets in the Therapeutic Target Database (DSigDB)
Organism: Homo sapiens
Each line gives the genes, then the name.

inhibitor of PGR, AR -> Methyltrienolone
drug s of PIK3C2B -> GSK2636771
inhibitor of PIK3CD -> DNC000768
inhibitor of PIK3CD -> IC-87114
inhibitor of PIK3CG -> 853910-02-8
drug s of PIK3CG -> CUDC-907
inhibitor of PIK3CG; drug s of PIK3CG -> 1173900-33-8
inhibitor of PIK3CG -> PKI-402
inhibitor of PIK3CG -> myricetin
inhibitor of PIK3CG; drug s of PIK3CG -> PX-866
inhibitor of PIK3CG; drug s of PIK3CG -> AGN-PC-045KSD
inhibitor of PIK3CG; drug s of PIK3CG -> GDC-0941
inhibitor of PIK3CG -> ZSTK474
inhibitor of PIK3CG -> PI-103
inhibitor of PIK3CG -> quercetin
drug s of PIK3CG -> BAY 80-6946
inhibitor of PIK3CG; drug s of PIK3CG -> TG100-115
inhibitor of PIK3CG; drug s of PIK3CG -> CAL-101
inhibitor of PIK3CG; drug s of PIK3CG -> XL147
drug s of PIK3CG -> GDC-0032
inhibitor of PIK3CG; drug s of PIK3CG -> 936487-67-1
inhibitor of PIK3CG; drug s of PIK3CG -> 944396-07-0
inhibitor of PIK3CG, MAOB -> AS-605240
multitarget of PIK3CG, MTOR; inhibitor of PIK3CG, MTOR; drug s of PIK3CG, MTOR -> NVP-BEZ235
drug s of PIK3CG, MTOR -> GSK2126458
multitarget of PIK3CG, MTOR; inhibitor of PIK3CG, MTOR; drug s of PIK3CG, MTOR -> NVP-BGT226
multitarget of PIK3CG, MTOR; inhibitor of PIK3CG, MTOR; drug s of PIK3CG, MTOR -> XL765
drug s of PIK3CG, MTOR -> PF-04691502
multitarget of PIK3CG, MTOR; inhibitor of PIK3CG, MTOR; drug s of PIK3CG, MTOR -> GDC-0980
drug s of PIK3CG, MTOR -> PKI-587
drug s of PIK3CG, PIK3C2A -> BYL-719
inhibitor of PIK3CG, PIK3CB -> CHEMBL541643
inhibitor of PIK3CG, PIK3CD -> wortmannin
inhibitor of PIN1 -> CHEMBL1090714
inhibitor of PIN1 -> CHEMBL1093715
inhibitor of PIN1 -> CHEMBL1090378
inhibitor of PIN1 -> CHEMBL383244
inhibitor of PIN1 -> CHEMBL380685
inhibitor of PIN1 -> CHEMBL436759
inhibitor of PIN1 -> 3,6,9,12,15,18-Hexaoxaeicosane
